GO term: protein tyrosine kinase inhibitor activity
Species: Macaca mulatta
Database: Gene Ontology annotations
Description: Stops, prevents or reduces the activity of a protein tyrosine kinase.
Identifier: GO:0030292
Parent terms: is a protein kinase inhibitor activity
Child terms with annotated genes: transmembrane receptor protein tyrosine kinase inhibitor activity (1); receptor signaling protein tyrosine kinase inhibitor activity (1)
Aspect: molecular function
Evidence codes: IBA biological aspect of ancestor; IEA electronic annotation

Genes annotated directly (1):
- IBTK (inhibitor of Bruton tyrosine kinase): enables, IBA; IEA

Genes annotated directly: enables, IEA (4):
DUSP22, RACK1, PTPRC, CEP43

Further genes annotated to more specific terms (2):
PTPRB, HYAL2
